regulation of fibrinolysis
Homo sapiens, Harmonizome dataset GO Biological Process Annotations 2015

Any process that modulates the frequency, rate or extent of fibrinolysis, an ongoing process that solubilizes fibrin, resulting in the removal of small blood clots. (Gene Ontology, GO_0051917)

Link: http://amigo.geneontology.org/amigo/term/GO:0051917
Set type: biological process

Genes (14):
APOH, CPB2, F11, F12, F2, FAP, HRG, KLKB1, PLG, SERPINE1, SERPINF2, THBD, THBS1, USF1
